Organism: Homo sapiens
Source: Harmonizome dataset TargetScan Predicted Nonconserved microRNA Targets
Set type: microRNA
Association: target gene-microRNA associations predicted using nonconserved miRNA seed sequences
Measurement: association by computational motif search

Genes (389):
S100A2, F2RL1, ARL17A, CDK1, CASS4, TCEAL7, HBP1, ARHGEF38, QRSL1, PRKAA1, TDRD6, FBXL7, ZNF280D, SEC62, PLEKHA8, DDIT3, FAM117B, PKD1L1, LOC389831, SYTL2, DIPK2B, C1QTNF1, PRR9, SSNA1, TRPV6,
MRPS16, KLF8, TMCO6, P2RY1, UGDH, TENT5A, WFIKKN2, KRT35, GALP, GDAP1L1, RPL37, UTP20, OSER1, PSMA5, DFFA, PARD6B, ZNF415, WFDC11, AMBRA1, TMED3, ITSN1, CDCP1, SS18L1, CRHR1, SPIRE2,
TSEN34, NPAS2, TOR1B, LYSMD4, TMEM14EP, ACTMAP, ACKR2, CERCAM, ZNF623, GRM6, IL17RD, MCM9, CREG2, LYPLAL1, CNOT1, ANKS4B, TCEAL6, BLOC1S6, NDUFS1, COL17A1, FCRL2, CDKAL1, ZNF510, PPFIBP1, KIF20A,
STK16, MAP3K8, EFCAB5, KCTD12, MPPED2, MGMT, XTBD1, CLEC17A, ZSCAN2, KCNE3, GPA33, SLC25A35, YWHAG, IFNGR2, ARPIN, RPUSD4, CCDC24, RFT1, HMGCR, BIN3, PSMB2, ZG16, TRAPPC3, HEY1, DRICH1,
CACNA2D4, KCTD11, TAB1, SLC1A7, MKLN1, CEP85, STK35, LCP1, TYW5, TCERG1L, DNAJC9, PPCDC, CLDN19, DGKG, SLITRK1, POP1, S1PR3, FGD4, OLFML1, ISY1, CUL9, CENPS, INF2, BTBD9, SOD3,
CCSER2, WDR55, SLC12A1, EPM2A, LCN10, TGFBR2, BCL2L11, CYRIA, CCNL1, PPM1K, KL, RETSAT, ZNF665, SANBR, DUSP18, EMID1, CTU1, PSD2, DTX4, EN2, ZNF446, DISP2, PAX9, SPTSSA, LPIN2,
LRCH1, RNF44, ZNF444, RSPO1, S100B, VPS13B, HS3ST4, MBOAT2, COL5A1, BPNT1, TMC5, KCNA7, ABCB5, MINDY4, SRRM3, FAM20C, RAPGEF6, C3orf62, PRUNE2, DSC3, SPON1, ZC4H2, FSD1L, MOG, PSG2,
PTP4A2, TNNI3K, APBB2, RCBTB2, AKAP1, SLC6A1, PDE6D, ZNF558, RPL3L, MAMDC4, ISCA1, PLAA, GSTM3, BLOC1S3, REV1, SNTN, EPO, FPGT-TNNI3K, CLDN18, FSTL4, CFI, SERINC3, MXD3, ZBTB38, LRRC10,
CIT, MEN1, LCMT1, FAM218A, STK3, ADCYAP1R1, PDGFA, LRRTM2, SYNPO, ATP6V1C1, WDR26, NT5DC1, LYST, SEPTIN11, FAM107A, SLC9A1, KMT5B, TFAP4, ZIC4, ARHGAP10, PCDH1, WBP4, DNAJC5G, SPTLC2, DEAF1,
HTT, FEM1A, GRAMD2B, RNASE7, DHCR7, PCDH11X, SERINC5, PAPSS2, BNC1, METTL2B, ZFYVE28, PLP1, SKA3, HTR7, CTXN2, ASB6, PTPRU, CARNS1, BTNL8, EFR3B, LSM14B, NEK5, PLCL1, WDR91, PTGR3,
SCIMP, TBL1X, SPATA12, RPL28, NKAIN1, ZFP14, TMIE, LARGE2, NANOG, SPSB4, BIVM, PSMA2, METTL2A, RHPN1, FLI1, FBLN5, TBC1D8B, CEP44, SLC39A6, CYP4F11, LPAR3, PDCD4, CD300LB, KCTD5, KMO,
VAX1, NPLOC4, PRUNE1, TMEM218, TBL2, DSCC1, TMEM192, ZMAT1, KRTAP5-2, ASB1, GPR65, BRCA2, EREG, CEP89, ERN1, SCD5, TMEM127, SPOCK1, MAP3K13, URI1, MYCL, JAK1, PRL, PRMT2IP, CNNM1,
BORCS5, EEF2K, IL10, JAK3, SCML4, MAPK9, IL20RA, ARFGEF3, LAMC3, VXN, MAPK11, CCDC170, ZNF461, PTCD2, GLYATL2, BRF1, SPAST, ZFP3, ZNF20, ZNF880, BET1, ZNF395, ARHGEF37, LCOR, LRRK1,
MKRN1, TAFA1, ADARB1, NOLC1, RIOK2, MPEG1, CLSPN, INPPL1, TMEM235, DYNLL2, TMEM221, PLS1, GPX8, HDDC3, KLHL12, EIF3A, LPAR2, SET, CADM2, N4BP2L1, SRD5A2, GALNT4, GDPD3, SERPINE1, MAPKAPK3,
PCGF2, ZNRF3, COPZ2, CUL5, SBNO1, LRPPRC, KRTAP5-11, TES, FAM110B, PVR, SLC45A3, POC1B-GALNT4, MYORG, SGK1, PCDHB4, BTN2A1, OGDHL, ALPI, KMT2A, TRIM72, SLC15A4, SQSTM1, LRRC55, DDX4, JOSD1,
PRR14L, CHST11, SCAMP3, WWOX, LCA5, SMIM8, NBPF15, NBPF11, C8orf34, FAM168A, TBKBP1, NLGN2, USP38, MYOC

Gene list: hsa-miR-769-5p
Link: http://www.targetscan.org/cgi-bin/targetscan/vert_70/targetscan.cgi?mirg=hsa-miR-769-5p
